# cholecystokinin signaling pathway (GO:0038188)

Organism: Homo sapiens
Source: miEAA, GO Annotations indirect mature

microRNAs (3):
hsa-miR-152-3p hsa-miR-148b-3p hsa-miR-148a-3p
